FAM227B (Homo sapiens): relations recorded in curated interaction databases

FAM227B interacts with ACTA2 (BioGRID) [PMID 33961781]; ACTB (BioGRID) [PMID 33961781]; CALML3 (BioGRID) [PMID 33961781]; EPPK1 (BioGRID) [PMID 33961781]; EVPL (BioGRID) [PMID 33961781]; H2AC20 (BioGRID) [PMID 33961781]; NME2P1 (BioGRID) [PMID 33961781]; PPL (BioGRID) [PMID 33961781]; RNF123 (BioGRID) [PMID 29676528]; SERPINA3 (BioGRID) [PMID 33961781]; SERPINB3 (BioGRID) [PMID 33961781]; SERPINB4 (BioGRID) [PMID 33961781]; SERPINB5 (BioGRID) [PMID 33961781]; TYMP (BioGRID) [PMID 33961781]; VPS28 (BioGRID) [PMID 33961781].